Organism: Mus musculus
Source: DoRothEA
Confidence scale: A (highest, curated) to E (lowest, predicted from motifs or co-expression)

Confidence C, positive mode of regulation (22):
- Agtpbp1 (ATP/GTP binding protein 1)
- Arhgap15 (Rho GTPase activating protein 15)
- Cryzl1 (crystallin zeta like 1)
- Dyrk1a (dual-specificity tyrosine phosphorylation regulated kinase 1a)
- Ghr (growth hormone receptor)
- Gsap (gamma-secretase activating protein)
- Hecw2 (HECT, C2 and WW domain containing E3 ubiquitin protein ligase 2)
- Ipcef1 (interaction protein for cytohesin exchange factors 1)
- Mast2 (microtubule associated serine/threonine kinase 2)
- Nav2 (neuron navigator 2)
- Nemp1 (nuclear envelope integral membrane protein 1)
- Nf1 (neurofibromin 1)
- Pparg (peroxisome proliferator activated receptor gamma)
- Ralgapa2 (Ral GTPase activating protein, alpha subunit 2 (catalytic))
- Rere (arginine glutamic acid dipeptide (RE) repeats)
- Rgs13 (regulator of G-protein signaling 13)
- Rnf111 (ring finger protein 111)
- Spag17 (sperm associated antigen 17)
- Spock1 (sparc/osteonectin, cwcv and kazal-like domains proteoglycan 1)
- Tle4 (transducin-like enhancer of split 4)
- Vim (vimentin)
- Zfp503 (zinc finger protein 503)

Transcription factor: Hoxa9 (homeobox A9)
